Organism: Saccharomyces cerevisiae S288C
Source: Gene Ontology annotations
Aspect: molecular function
Evidence codes: IBA biological aspect of ancestor

Genes annotated directly (2):
- CCE1 (cruciform cutting endonuclease): enables, IBA
- MRS1 (Mrs1p): enables, IBA

GO term: crossed form four-way junction DNA binding
Binding to a DNA segment containing the crossed form of a four-way junction, also known as a Holliday junction, a structure where two DNA double strands are held together by reciprocal exchange of two of the four strands, one strand each from the two original helices. The crossed form of a four-way junction cannot be diagrammed without any of the strands crossing over, and instead contains a single crossover between two of the strands.
Identifier: GO:0000402
Synonyms: crossed form Holliday junction binding
Parent terms: is a four-way junction DNA binding
